# thiosulfate transport

Organism: Macaca mulatta
Source: Gene Ontology annotations
Aspect: biological process
Evidence codes: IBA biological aspect of ancestor

The directed movement of thiosulfate into, out of or within a cell, or between cells, by means of some agent such as a transporter or pore.

Genes annotated directly (1):
- SLC25A10 (solute carrier family 25 member 10): involved in, IBA

Identifier: GO:0015709
Synonyms: thiosulphate transport
Parent terms: is a inorganic anion transport; is a sulfur compound transport
